Organism: Homo sapiens
Source: Harmonizome dataset COMPARTMENTS Curated Protein Localization Evidence Scores
Set type: cellular component
Association: protein-cellular component associations by integrating evidence from manual literature curation
Measurement: association by literature curation

Genes (226):
GABRB1, PICK1, CHRM5, CHRM4, CHRM3, CHRM2, CHRM1, GABRA2, GABRA3, DLG4, CHRFAM7A, GRIA3, GABRD, GABRR1, GABRR2, GABBR2, SYNE1, CHRNB4, GABRB3, GABRQ, GABRP, GABRE, GABRG3, GABRA1, GABRG1,
GLRA3, GRIN2D, GRIN2A, GRIN2C, GRIN2B, UTRN, ZC4H2, CHRNB1, CHRNB3, GLRA2, PCDH8, RAPSN, GRIK1, GRIK2, GRIK3, GRIK4, GRIK5, GLRA1, GABRA6, GABRA4, GABRA5, CHRNB2, CHRNG, CHRNE, GLRB,
CHRNA5, DNM2, CHRNA3, CHRNA2, CHRNA1, CHRNA6, SNCAIP, CHRNA7, HTR3A, ERC1, GABRB2, GRIA4, CHRND, NLGN2, SHC4, GPER1, GRM7, F2R, ADGRL1, SRGAP2, MUSK, PI4K2A, ERC2, SNAP25, TRPV1,
SRGAP3, IL1RAPL1, SRPX2, GRIN1, ATAD1, CNIH2, TENM2, PDE2A, CNTNAP4, CNIH3, NRXN1, RIMS1, MAGEE1, STRN, DNAJA3, MPDZ, SEMA4C, SYNDIG1, GLRA4, GPHN, GRM8, PICALM, GRID2, LRRTM1, GRID1,
NEURL1, ARC, PRR7, ARHGAP32, PJA2, KCNJ4, UNC13A, CACNG5, PDLIM5, PSD3, HOMER1, HOMER3, NETO1, HOMER2, LRRTM4, LRRTM3, P2RY1, TANC1, LZTS1, CDK5, MTMR2, CBLN1, ARF1, ACHE, LRFN1,
LRFN2, GRIA2, GRIA1, LRFN3, CLSTN1, NSMF, LRRTM2, MINK1, CPEB1, CHRNA9, FBXO45, ABI1, GRIN3A, GRIN3B, GABBR1, LIN7C, LIN7B, SYNPO, GRID2IP, NPTN, SHANK1, SHANK3, ANKS1B, CHRNA4, SRCIN1,
KCTD12, KCTD16, NLGN4Y, NLGN4X, KLHL17, NLGN1, LRRC4, LRRC7, RUSC1, EPHA4, SIPA1L1, FAIM2, NECTIN3, LRP4, LIN7A, RGS14, NCS1, CAMK2N1, DTNBP1, CACNG8, DLGAP2, SSPN, SHANK2, GABRR3, GRM4,
GRM6, GRM2, GRM3, ANK2, ANK3, GOPC, CHRNA10, KCTD8, DLG1, DISC1, DMD, DLG2, TAMALIN, LRRC4C, DAG1, DLGAP1, DLGAP3, GABRG2, CASK, GRIP1, CABP1, CLSTN3, SYP, HTR3B, PRKCG,
MPP4, L1CAM, SEMA4F, SYT1, FOSL1, ADORA1, SNTA1, OPRD1, CLSTN2, NIPSNAP1, ARRB2, ARRB1, SNPH, IQSEC3, CNKSR2, RIMS4, EPHA7, PTEN, NDUFS7, NTRK2, P2RX1, P2RX2, KCNB1, CADPS2, SYDE1,
ANK1

Gene list: synaptic membrane
A specialized area of membrane on either the presynaptic or the postsynaptic side of a synapse, the junction between a nerve fiber of one neuron and another neuron or muscle fiber or glial cell. (Gene Ontology, GO_0097060)
